Phenotype: Decreased sialylation of O-linked protein glycosylation
Species: Homo sapiens
Database: Human Phenotype Ontology gene annotations
Description: An reduced addition of sialic acids to O-linked glycans.
Identifier: HP:0012363
Parent terms: is a Abnormal sialylation of O-linked protein glycosylation

Genes with this phenotype in their diseases (2):
- DPM3 (dolichyl-phosphate mannosyltransferase subunit 3, regulatory): DPM3-CDG (ORPHA:263494, very frequent)
- SLC35A2 (solute carrier family 35 member A2): SLC35A2-CDG (ORPHA:356961, frequent)
